GO term: asperfuranone biosynthetic process
Species: Aspergillus nidulans FGSC A4
Database: Gene Ontology annotations
Description: The chemical reactions and pathways resulting in the formation of asperfuranone.
Identifier: GO:1900554
Synonyms: asperfuranone anabolism; asperfuranone biosynthesis; asperfuranone formation; asperfuranone synthesis
Parent terms: is a polyketide biosynthetic process; is a diol biosynthetic process; is a ketone biosynthetic process; is a tertiary alcohol biosynthetic process; is a secondary alcohol biosynthetic process
Aspect: biological process
Evidence codes: IMP mutant phenotype

Genes annotated directly (4):
- afoG: acts upstream of or within, IMP PMID:19199437
- afoD: acts upstream of or within, IMP PMID:19199437
- afoF: acts upstream of or within, IMP PMID:19199437
- afoC: acts upstream of or within, IMP PMID:19199437
